Organism: Macaca mulatta
Source: Gene Ontology annotations
Aspect: biological process
Evidence codes: IBA biological aspect of ancestor; IEA electronic annotation

Genes annotated directly (6):
- SYN1 (synapsin I): involved in, IEA
- SYN3 (synapsin III): involved in, IEA
- LIN7B (lin-7 homolog B, crumbs cell polarity complex component): involved in, IBA
- LIN7A (lin-7 homolog A, crumbs cell polarity complex component): involved in, IBA
- PDZD11 (PDZ domain containing 11): involved in, IBA
- SYN2 (synapsin II): involved in, IEA

Further genes annotated to more specific terms (48):
SYT9 STX1A STXBP1 RIMS3 DOC2B STXBP2 BEST1 CPLX3 SNAP23 SYT5 SNAPIN RIMS1 CPLX1 EFR3A RAB3A DOC2G STX19 SYT8 SNCA PRRT2 CPLX4 STX11 UNC13A SNAP25 SYT1
STXBP3 UNC13C UNC13B SYT2 NAPA RPH3AL CADPS OTOF RPH3A SNAP47 SYT4 VAMP2 STX2 RIMS2 SV2A DOC2A STX1B CADPS2 SNAP29 SYT11 PPFIA3 SYT7 SYT13

GO term: neurotransmitter secretion
The regulated release of neurotransmitter from the presynapse into the synaptic cleft via calcium-regulated exocytosis during synaptic transmission.
Identifier: GO:0007269
Synonyms: neurotransmitter release; neurotransmitter secretory pathway
Parent terms: is a neurotransmitter transport; is a establishment of localization in cell; is a signal release from synapse; part of chemical synaptic transmission
Child terms with annotated genes: synaptic vesicle exocytosis (47); gamma-aminobutyric acid secretion, neurotransmission (1); spontaneous neurotransmitter secretion (1); evoked neurotransmitter secretion (1)
